GO term: regulation of T cell cytokine production
Species: Sus scrofa
Database: Gene Ontology annotations
Description: Any process that modulates the frequency, rate, or extent of T cell cytokine production.
Identifier: GO:0002724
Synonyms: regulation of T lymphocyte cytokine production; regulation of T-cell cytokine production; regulation of T-lymphocyte cytokine production
Parent terms: is a regulation of T cell mediated immunity; is a regulation of cytokine production involved in immune response
Regulates: regulates T cell cytokine production
Child terms with annotated genes: negative regulation of T cell cytokine production (6); positive regulation of T cell cytokine production (15); regulation of T-helper 2 cell cytokine production (7); regulation of T-helper 1 cell cytokine production (7)
Aspect: biological process
Evidence codes: IBA biological aspect of ancestor; IEA electronic annotation

Genes annotated directly (3):
- CCR2 (C-C motif chemokine receptor 2): involved in, IEA
- TNFRSF1B (TNF receptor superfamily member 1B): involved in, IBA; IEA
- TRPM4 (transient receptor potential cation channel subfamily M member 4): involved in, IEA

Further genes annotated to more specific terms (19):
- SECTM1 (secreted and transmembrane 1)
- IFNB1 (interferon beta 1)
- TRAF6 (TNF receptor associated factor 6)
- TRAF2 (TNF receptor associated factor 2)
- SMAD7 (SMAD family member 7)
- RSAD2 (radical S-adenosyl methionine domain containing 2)
- XCL1 (chemokine (C motif) ligand 1)
- IL1B (interleukin 1 beta)
- HFE (homeostatic iron regulator)
- IL18R1 (interleukin 18 receptor 1)
- DENND1B (DENN domain containing 1B)
- TBX21 (T-box transcription factor 21)
- CD81 (CD81 molecule)
- MALT1 (MALT1 paracaspase)
- IL4 (interleukin 4)
- IL18 (interleukin 18)
- FOXP3 (forkhead box P3)
- IL1R1 (interleukin 1 receptor type 1)
- SLAMF1 (signaling lymphocytic activation molecule family member 1)
